Ovis ammon darwini: curated Gene Ontology annotations
Source: UniProt-GOA
Evidence codes: ISS sequence or structural similarity

mitochondrial inner membrane (cellular component, GO:0005743)
- MT-CYB (Cytochrome b): located in, ISS
